lobula intrinsic neuron Li1
Drosophila melanogaster, Alliance of Genome Resources curated wild-type expression

Neuron whose cell body lies in the cortex of the lobula. It displays both fine and bleb-like terminals in lobula layers 4, 5 and 6. It is a glutamatergic neuron (Raghu and Borst, 2011).

Identifier: FBbt:00003883
Synonyms: Li1; lobular intrinsic neuron Li1
Parent terms: is a adult optic lobe neuron; is a lobula intrinsic neuron; is a adult glutamatergic neuron

Genes expressed here (1):
- VGlut (Vesicular glutamate transporter): (adult stage, in situ reporter) PMID:21573163
